Organism: Saccharomyces cerevisiae S288C
Source: Gene Ontology annotations
Aspect: molecular function
Evidence codes: IBA biological aspect of ancestor; IDA direct assay; IEA electronic annotation; IMP mutant phenotype; RCA reviewed computational analysis

Genes annotated directly (2):
- ARG82 (inositol polyphosphate multikinase): enables, IDA PMID:16123124
- VPS34 (phosphatidylinositol 3-kinase VPS34): enables, IDA PMID:7989323; IDA PMID:8385367; IMP PMID:8385367; IEA; 2 more

Complexes and other annotated entities (2):
- Phosphatidylinositol 3-kinase complex II: enables, IDA PMID:26450213
- Phosphatidylinositol 3-kinase complex, class III, type I: enables, IDA PMID:24165940

GO term: 1-phosphatidylinositol-3-kinase activity
Catalysis of the reaction: a 1-phosphatidyl-1D-myo-inositol + ATP = a 1-phosphatidyl-1D-myo-inositol 3-phosphate + ADP + H+.
Identifier: GO:0016303
Synonyms: 1-phosphatidylinositol 3-kinase activity; PI3-kinase activity; PI3K; PtdIns-3-kinase activity
Parent terms: is a phosphatidylinositol kinase activity
